Syk/SYK
Homo sapiens, PTMsigDB

Category: kinase substrate sites curated by PhosphoSitePlus

Substrates and sites (30):
- ARHGDIB (Rho GDP dissociation inhibitor beta): Y24
- BLNK (B cell linker): Y96; Y84; Y178; Y72; Y189
- BTK (Bruton tyrosine kinase): Y551
- CBL (Cbl proto-oncogene): Y700; Y774; Y731
- CFTR (CF transmembrane conductance regulator): Y512
- CTTN (cortactin): Y421
- DEPTOR (DEP domain containing MTOR interacting protein): Y289
- DOCK2 (dedicator of cytokinesis 2): Y224; Y122; Y985; Y1405
- DUSP3 (dual specificity phosphatase 3): Y138; Y38
- FCGR2A (Fc gamma receptor IIa): Y304; Y281
- FCGR2C (Fc gamma receptor IIc (gene/pseudogene)): Y310; Y287
- GCSAM (germinal center associated signaling and motility): Y106; Y86; Y128; Y107; Y80
- HCLS1 (hematopoietic cell-specific Lyn substrate 1): Y378; Y397
- IKZF1 (IKAROS family zinc finger 1): S361; S364
- LAT2 (linker for activation of T cells family member 2): Y233; Y193; Y136
- LAX1 (lymphocyte transmembrane adaptor 1): Y268; Y294; Y373; Y193
- LCP2 (lymphocyte cytosolic protein 2): Y113; Y128
- MAPT (microtubule associated protein tau): Y18
- PIP5K1B (phosphatidylinositol-4-phosphate 5-kinase type 1 beta): Y105
- PLCG1 (phospholipase C gamma 1): Y771; Y783
- PLCG2 (phospholipase C gamma 2): Y759
- PRDX2 (peroxiredoxin 2): Y193
- RHBG (Rh family B glycoprotein): Y429
- SHC1 (SHC adaptor protein 1): Y317; Y239; Y240
- SLC4A1 (solute carrier family 4 member 1 (Diego blood group)): Y904; Y21; Y8; Y359
- SNCA (synuclein alpha): Y133; Y136; Y125
- STAT1 (signal transducer and activator of transcription 1): Y701
- STAT5A (signal transducer and activator of transcription 5A): Y694
- STING1 (stimulator of interferon response cGAMP interactor 1): Y240
- SYK (spleen associated tyrosine kinase): Y352; Y348; Y525; Y526
